# 15556938-Table1

Organism: Homo sapiens
Source: Harmonizome dataset GeneSigDB Published Gene Signatures
Set type: PubMedID
Association: gene-PubMedID associations by PubMedID of publication reporting gene signature
Measurement: association by data aggregation

Genes (36):
- CDH16 (cadherin 16)
- TMOD3 (tropomodulin 3)
- TIMP3 (TIMP metallopeptidase inhibitor 3)
- SFTPC (surfactant protein C)
- VNN1 (vanin 1)
- SAA3P (serum amyloid A3, pseudogene)
- ANXA1 (annexin A1)
- LSS (lanosterol synthase)
- AKAP8 (A-kinase anchoring protein 8)
- PRKDC (protein kinase, DNA-activated, catalytic subunit)
- IL10RB (interleukin 10 receptor subunit beta)
- ACHE (acetylcholinesterase (Yt blood group))
- ANXA3 (annexin A3)
- NUCLEOLIN (nucleolin multifunctional protein)
- CTSZ (cathepsin Z)
- AHNAK (AHNAK nucleoprotein)
- LMO7 (LIM domain 7)
- CYP51A1 (cytochrome P450 family 51 subfamily A member 1)
- LDLR (low density lipoprotein receptor)
- S100A13 (S100 calcium binding protein A13)
- MYH7 (myosin heavy chain 7)
- NUMB (NUMB endocytic adaptor protein)
- BMPR1A (bone morphogenetic protein receptor type 1A)
- SCD (stearoyl-CoA desaturase)
- CTSH (cathepsin H)
- CCNB1 (cyclin B1)
- CYP1B1 (cytochrome P450 family 1 subfamily B member 1)
- S100A6 (S100 calcium binding protein A6)
- HSD3B2 (hydroxy-delta-5-steroid dehydrogenase, 3 beta- and steroid delta-isomerase 2)
- TACSTD2 (tumor associated calcium signal transducer 2)
- JUN (Jun proto-oncogene, AP-1 transcription factor subunit)
- LRPAP1 (LDL receptor related protein associated protein 1)
- AGER (advanced glycosylation end-product specific receptor)
- CDKN1A (cyclin dependent kinase inhibitor 1A)
- ANXA2 (annexin A2)
- NUPR1 (nuclear protein 1, transcriptional regulator)

Study: PMID:15556938
Link: http://genesigdb.org/genesigdb/signaturedetail.jsp?signatureId=15556938-Table1
